Gene list: NCIH226 LUNG TenPx34
Species: Homo sapiens
Database: Enrichr library CCLE Proteomics 2020
Set type: proteins with high abundance in a cell line or tissue by mass spectrometry
Resource: https://portals.broadinstitute.org/ccle

Genes (769):
PDLIM2, ALDH3B1, PALS1, CERS6, TMEM14C, PGBD3, WDR45B, AGPAT3, PTPRJ, ABR, SLC39A6, ICAM1, CERS4, ATP7B, EEA1, TBC1D14, NAPEPLD, CLCN5, USP30, TRA2A, ANO6, SQSTM1, ADPGK, UQCC6, ZNF670,
NPC2, IP6K2, MAGT1, SCAMP1, SLC45A4, LIMA1, LRRC1, SLC25A52, SLC20A1, ACAD9, C1RL, CXADR, ALDH1A2, UBE2R2, GNAI1, SCARB1, PLXNB1, HEG1, CLCN3, VPS35L, EVA1B, TMEM9B, CHPF, PTPRK, GOLM2,
TMEM43, ICOSLG, TBC1D2, ATAT1, DGUOK, ARL1, ZNF467, RRAGB, MAGEA9, C1QL1, CTDNEP1, LRRC31, ZNF800, CTDSP2, ELFN1, ZUP1, MSI2, SLC35A1, ZBED6, TOR1AIP2, LIPA, RNF149, MATN2, NTNG1, LMBR1,
SLC2A6, ISOC2, PLEKHM2, TMEM106B, STT3B, AFF1, ATP10D, ST3GAL2, LAMTOR5, XPC, SCAMP4, SGCE, PRKG1, RNF167, COLGALT2, PPM1H, SPIDR, AFAP1, CAPRIN2, PLEKHA8, GXYLT1, TMEM39B, VCF1, TENT2, ANKEF1,
STXBP3, HGSNAT, PIEZO1, DNAJC5, TMEM9, LAMTOR3, RAB21, BBS4, PKD2, TPRN, P4HTM, POMT1, ABCB6, CENPI, PPL, RAB5A, MANBA, PDE2A, NPC1L1, DPP4, ROBO2, UPK1B, GK5, TFRC, RAP1A,
RFX2, AP2S1, FSTL1, SERPINB2, INPP5K, NEO1, GALNS, TRPM7, ILDR2, HACD1, SPNS1, LTF, ZER1, ATP2C1, RARRES1, SQOR, RECK, TYK2, FAM110C, ZNF74, CCDC47, SLC11A2, HACD3, BICDL1, ANO9,
CRIM1, SLC36A4, STARD3NL, PSG6, TRIM58, TPBG, RND3, BMPR1A, NPC1, ST3GAL1, PGS1, TMEM127, PLSCR4, HEXB, ANKRD31, PRKCI, CLN3, ALDH9A1, MOSPD2, UPK3B, GPR161, FAM177A1, WWC1, SLC39A1, TRIM13,
ERCC3, ISCA1, CA9, PTPMT1, FYN, FAM193A, ELMOD2, LEPROT, LAMA5, NIPAL3, CD63, RNF19A, STX12, PPIB, USP54, SULT1A3, MEGF6, LACTB, PLBD2, NDUFA11, SLIT3, USP40, APOB, TMEM87B, PTCD3,
TMTC3, UBXN4, ITSN1, STXBP6, TNFRSF10B, FLOT2, NFASC, SCARB2, FZD6, SNX17, TENM2, CRB2, CAMKV, PLXDC2, LMBRD1, YIPF2, LSS, VAMP3, D2HGDH, EPG5, LRRC45, GABARAPL1, DNAJC25, MT-CYB, ANTXR1,
CLN5, ALDH3A2, MT-ND1, ATP13A3, SBSN, FLOT1, ADAM28, PEX3, MPDZ, TBC1D2B, MGAT4B, ABHD16A, SLPI, STXBP2, RAB11FIP4, EDIL3, SCARA3, BST1, APLP2, GNS, FBXO2, RCN2, SIDT2, TIGD1, CPA4,
SEMA3C, UBBP4, SPATA20, TMEM184A, RAB8B, RUFY1, IL10RB, TVP23C, SLC35B3, CCDC80, TAF9B, CEMIP, TPP1, ALG2, ADAM17, MEIS1, SPEG, PYROXD2, ATP13A1, HINT3, DDR2, HAUS4, SLC9D1, SOBP, PKP4,
GET4, ABHD17B, DAGLB, RNF24, RDH11, HPS1, MT-ND5, ATP8A1, LMBRD2, TAPBP, FIG4, ATP9B, SLC44A2, FAM161A, PLEKHM1, ALG11, COBLL1, MANBAL, MMP15, MIER2, STMN3, RDH10, PTPN9, TMEM185B, DPY19L3,
RASSF8, TMEM248, SAA1, LAMP2, B4GALT4, HDLBP, CARS2, PAPPA, PCDHA13, SLC2A12, SLC35C1, SLC25A23, C3, HS6ST1, CYBRD1, TCIRG1, BRI3, LAMB2, ZSCAN31, ALDH1A3, DHRS4L1, ATP5MC2, TMEM128, EI24, TMEM219,
YIPF6, ZNF419, RAB5B, ZNF536, SLC9A1, ARFGEF3, IFITM2, DMD, ENTPD5, PSAP, CISD2, EVI2A, AGTRAP, DDOST, SLC30A6, FNDC3A, POGLUT3, B3GNT2, ZNF579, R3HDM4, AIFM2, SLC66A3, TPRA1, MAN2A1, PTTG1IP,
HSD3B1, NAGPA, NME3, CDH6, LIFR, SLC35F6, MAMDC2, TMEM63B, SLC47A1, LNX2, ATP11C, UNC5B, SLC7A2, TAP2, ASCC2, RAB9B, APH1B, SLC60A2, ZNF724, TLCD3A, SNX13, KDM1B, MRPL34, HRH1, HPS5,
UGGT1, ARL8B, CERS5, TTC17, NBR1, SOD2, PIP4P1, GLB1, ANXA9, SLC35E1, PDGFRB, PTCD2, COL12A1, ABHD17C, TLR7, PKP2, GLS, PGAP6, SNX8, ABCC4, IL6ST, GTPBP6, AGRN, SUMF1, TMEM181,
C1R, SSR1, CTNND2, PALB2, ESRP2, RPL7L1, SYBU, FRMD8, STAP1, SOAT1, RBM47, MYRF, DTNA, TK2, TMED5, TMEM184C, LMAN2L, SGMS2, DNAJC14, APEH, HEXA, C2CD3, ATP6V0C, ATP6V0A2, TICAM2,
CLMB, SERPINC1, SCAI, RARS2, SNX14, ST3GAL6, PAPSS2, DOCK5, THBS2, AFDN, RAB29, SLC29A2, MFSD11, PTPN1, RHOQ, ITLN2, ADAM15, SLC61A1, GDE1, SLC38A7, GPRC5B, TMEM231, ME3, JPH1, FBXW4,
UFL1, C1S, TMCO1, WDFY1, MREG, PIEZO2, LRP10, RAB8A, EFCAB7, APP, GDAP2, CEP15, PZP, RMC1, SERAC1, STAG3, RAB11FIP3, PHOSPHO1, PI3, ATG12, CD86, NDUFB8, CLCN6, ADAMTSL4, GRIP1,
TM7SF3, ENTPD4, SUGCT, PLEKHB2, BMP1, C1GALT1C1, THSD1, FZR1, ANKFY1, PARP12, CYB561A3, EDEM1, ADAM10, DIPK2A, PLD1, TENM3, SLC17A5, RAB7A, GTF2H3, CALB2, TRAPPC14, SLC4A2, MARCHF5, BFAR, ADARB1,
GOLGA1, KRIT1, SAMD8, ABCB8, PRR14, RAB9A, STIM2, LAMA2, FZD1, SEL1L3, SDCBP, NOCT, MITD1, TNXB, ANXA8, FRMD6, MRAS, STARD3, MTUS1, SARM1, SCP2, APH1A, MINPP1, NALCN, C1GALT1,
ADAM9, CYB5R1, ROR2, ZNF611, ADAMTS1, SPRYD7, RAB32, SH3PXD2A, GAS6, CD82, SEC11A, SPIRE1, VAMP7, HNRNPU, RRAGA, PLPP2, SLC26A11, STX8, MBOAT7, SUCO, PANK1, SERINC3, TMEM175, SEC22B, NFIB,
MAN2B1, OSMR, UGCG, CLDND1, COL6A6, CFAP100, SLC38A2, CLCN7, CDH11, GATA6, C4A, TMEM192, CANX, NHLRC3, ARHGEF26, ERCC4, TNFRSF1A, STRIP2, EPHX2, MEST, NHERF1, KLHL20, ZNF317, FRAS1, CEBPD,
MYO7B, CD79A, CD200, MIMS1, P2RX4, ACTBL2, TM9SF2, GLMP, PRSS23, TMEM40, KDR, RFLNA, CTSH, RETSAT, MYOF, SERINC1, RNF13, LAMTOR1, LRRN4, DAPK1, VKORC1L1, NOS1AP, LMTK3, C2CD2, BMP2K,
SNX16, VPS54, B2M, TFR2, FBN2, NLGN4X, SLC16A1, FNIP1, RBM48, SFTPD, LAMP1, UBTD1, HPS6, CD180, PRKACB, HSD17B12, RMND1, MPZL1, DHRS3, PDZD2, BACE1, DAG1, RNF170, RAC1, NCSTN,
TM9SF1, IDUA, SLC38A1, RAB11A, FTH1, SLC25A42, LRP8, RELL1, SH3TC1, ZNF316, PTPRS, NAGS, ATL3, HPS3, SNX33, GPRC5A, IGF2R, TMEM208, TMEM200A, HSD17B2, SPG21, SBSPON, CDK5RAP3, FGD6, IGSF8,
THBS3, DNAJC10, TSPAN3, EDEM2, DIS3L2, GOLGA7, ARL8A, DLX3, OSTM1, TRMT1L, TTYH3, HOGA1, RRAGD, ST7, CCNYL1, TRAM1, SLCO3A1, PNMA2, SEC63, FKBP9, TMEM259, GANAB, SLC33A1, LDOC1, BOK,
STX3, STK11IP, ALG1, CCN1, ADGRG6, ZDHHC17, SH3RF2, ATP8B1, NDUFC2, GLB1L, CYP2U1, FUT3, ARHGEF17, CNTNAP2, SPPL2A, SLC39A14, SLC9A6, STON1, MFAP5, H6PD, ZNF761, POSTN, PSEN1, TEX264, LRRC8D,
DCUN1D3, AP1S3, GBA1, SPPL3, SLC35F5, BCL2L13, ACVR1B, IFNGR1, FTL, CFB, TRIQK, CERK, SLC30A7, ELOVL5, FKRP, M6PR, GSTZ1, VLDLR, CYSTM1, ZNF865, RAB11B, ZNF264, PLP2, SPPL2B, CRH,
ARF4, SLC39A7, SLC30A5, RRAGC, ARSB, GFOD1, PDCD2, BNC1, DET1, TAP1, RHBDF2, HPX, MT-ND2, PTGIS, CLCC1, PTPRF, CDC50A, TPRG1L, ARMC10, STX4, TMEM59, CLIC4, NIBAN1, SMTNL1, ANKRD13C,
ODR4, SLC38A12, SEC62, RILP, SLC39A8, CLIP4, MISO1, ZKSCAN5, DLG1, TAX1BP1, SLC31A1, PCDHB11, SLC38A9, SEPTIN9, SCAMP3, CYP2J2, UFSP2, HKDC1, SYNGAP1
